Organism: Danio rerio
Source: Alliance of Genome Resources disease annotations
Evidence codes: IEA electronic annotation

Associated genes (2):
- smarcb1a (SWI/SNF related BAF chromatin remodeling complex subunit B1a): marker via orthology, IEA based on SMARCB1 (Hsa)
- smarcb1b (SWI/SNF related BAF chromatin remodeling complex subunit B1b): marker via orthology, IEA based on SMARCB1 (Hsa)

Disease: sinonasal undifferentiated carcinoma
A nasal cavity carcinoma that arises from the sinonasal tract and that is characterized by the presence of small to medium size malignant cells.
Identifier: DOID:0080799
Parent terms: is a paranasal sinus cancer; is a nasal cavity carcinoma
